# PAR1-mediated thrombin signaling events

Organism: Mus musculus
Source: NCI-Nature Pathway Interaction Database, Enrichment Map gene sets
Note: members projected from human orthologs

Genes (43):
- Akap13 (A kinase anchor protein 13)
- Arhgdia (Rho GDP dissociation inhibitor alpha)
- Arhgef1 (Rho guanine nucleotide exchange factor 1)
- Arrb1 (arrestin, beta 1)
- Dnm1 (dynamin 1)
- Dnm2 (dynamin 2)
- F2 (coagulation factor II)
- F2r (coagulation factor II thrombin receptor)
- F2rl2 (coagulation factor II thrombin receptor like 2)
- Gna11 (guanine nucleotide binding protein, alpha 11)
- Gna12 (guanine nucleotide binding protein, alpha 12)
- Gna13 (guanine nucleotide binding protein, alpha 13)
- Gna14 (guanine nucleotide binding protein, alpha 14)
- Gna15 (guanine nucleotide binding protein, alpha 15)
- Gnai1 (G protein subunit alpha i1)
- Gnai2 (G protein subunit alpha i2)
- Gnai3 (G protein subunit alpha i3)
- Gnao1 (guanine nucleotide binding protein, alpha O)
- Gnaq (guanine nucleotide binding protein, alpha q polypeptide)
- Gnaz (guanine nucleotide binding protein, alpha z subunit)
- Gnb1 (guanine nucleotide binding protein (G protein), beta 1)
- Gng2 (guanine nucleotide binding protein (G protein), gamma 2)
- Grk3 (G protein-coupled receptor kinase 3)
- Myl2 (myosin, light polypeptide 2, regulatory, cardiac, slow)
- Nos3 (nitric oxide synthase 3, endothelial cell)
- Pik3ca (phosphatidylinositol-4,5-bisphosphate 3-kinase catalytic subunit alpha)
- Pik3r1 (phosphoinositide-3-kinase regulatory subunit 1)
- Pkn1 (protein kinase N1)
- Plcb1 (phospholipase C, beta 1)
- Plcb2 (phospholipase C, beta 2)
- Plcb3 (phospholipase C, beta 3)
- Prkca (protein kinase C, alpha)
- Prkcb (protein kinase C, beta)
- Prkcd (protein kinase C, delta)
- Prkcg (protein kinase C, gamma)
- Rhoa (ras homolog family member A)
- Rock1 (Rho-associated coiled-coil containing protein kinase 1)
- Rock2 (Rho-associated coiled-coil containing protein kinase 2)
- Snx1 (sorting nexin 1)
- Snx2 (sorting nexin 2)
- Trpc6 (transient receptor potential cation channel, subfamily C, member 6)
- Vasp (vasodilator-stimulated phosphoprotein)
- Zyx (zyxin)
